alk1
Homo sapiens, Harmonizome dataset GeneRIF Biological Term Annotations

Set type: biological term
Association: gene-biological term associations from literature-supported statements describing functions of genes
Measurement: association by literature curation

Genes (17):
ACVRL1, ALK, BMPR2, CAV1, CSNK2B, ENG, GDF2, KLF6, MAPK8, MMP13, SMAD1, SMAD3, TGFB1, TGFBR1, TGFBR2, TP53, VEGFA
